Burn scar
Homo sapiens, DisGeNET, all sources

UMLS: C0036280
Class: Acquired Abnormality

Score below 0.1, mostly text-mined (11):
TP53, TRPV3, FAS, CALCA, FGF2, S100A12, TGFB1, VEGFA, TRPA1, TRPV4, TSLP
